# Calcineurin Activates NFAT

Organism: Homo sapiens
Source: Enrichr library Reactome Pathways 2024
Set type: genes taking part in a curated pathway
Resource: https://reactome.org/download-data

Genes (9):
CALM1, FKBP1A, NFATC1, NFATC2, NFATC3, PPIA, PPP3CA, PPP3CB, PPP3R1
